Organism: Danio rerio
Source: FishEnrichr library GO Biological Process GeneRIF Predicted zscore
Set type: genes predicted for the term from their co-expression with genes already linked to it

Genes (51):
- actc2 (actin, alpha, cardiac muscle 2)
- actn2b (actinin, alpha 2b)
- ahr2 (aryl hydrocarbon receptor 2)
- aldh1l1 (aldehyde dehydrogenase 1 family, member L1)
- aqp8a.1 (aquaporin 8a, tandem duplicate 1)
- ar (androgen receptor)
- bmp10 (bone morphogenetic protein 10)
- cap2 (cyclase associated actin cytoskeleton regulatory protein 2)
- dio1 (iodothyronine deiodinase 1)
- dlst (dihydrolipoamide S-succinyltransferase)
- dtnba (dystrobrevin, beta a)
- f10 (coagulation factor X)
- foxo4 (forkhead box O4)
- fxyd3 (FXYD domain containing ion transport regulator 3)
- gapdh (glyceraldehyde-3-phosphate dehydrogenase)
- gas6 (growth arrest specific 6)
- ghrb (growth hormone receptor b)
- hsd17b4 (hydroxysteroid 17-beta dehydrogenase 4)
- hspb11 (heat shock protein, alpha-crystallin-related, b11)
- hspb7 (heat shock protein family B (small) member 7)
- il6st (interleukin 6 cytokine family signal transduce)
- kcnh6a (potassium voltage-gated channel subfamily H member 6a)
- ldb3a (LIM domain binding 3a)
- lrrc39 (leucine rich repeat containing 39)
- mcamb (melanoma cell adhesion molecule b)
- mef2ca (myocyte enhancer factor 2ca)
- mical2a (microtubule associated monooxygenase, calponin and LIM domain containing 2a)
- msrb3 (methionine sulfoxide reductase B3)
- mustn1b (musculoskeletal, embryonic nuclear protein 1b)
- myo18aa (myosin XVIIIAa)
- myo1cb (myosin Ic, paralog b)
- myo1ea (myosin IEa)
- nkx2-5 (NK2 homeobox 5)
- nme2b.2 (NME/NM23 nucleoside diphosphate kinase 2b, tandem duplicate 2)
- nppa (natriuretic peptide A)
- nppb (natriuretic peptide B)
- pgk1 (phosphoglycerate kinase 1)
- plekha7a (pleckstrin homology domain containing A7a)
- popdc1 (popeye domain cAMP effector 1)
- popdc2 (popeye domain cAMP effector 2)
- ppp2r3a (protein phosphatase 2, regulatory subunit B'', alpha)
- rnf207b (ring finger protein 207b)
- slc16a7 (solute carrier family 16 member 7)
- slc4a2a (solute carrier family 4 member 2a)
- slc4a3 (solute carrier family 4 member 3)
- smyd1a (SET and MYND domain containing 1a)
- tbx20 (T-box transcription factor 20)
- tbx5a (T-box transcription factor 5a)
- tnnt2a (troponin T type 2a (cardiac))
- tpm4a (tropomyosin 4a)
- uqcrb (ubiquinol-cytochrome c reductase binding protein)

Gene set: regulation of calcium ion transport (GO:0051924)
